Organism: Mus musculus
Source: Gene Ontology annotations
Aspect: biological process
Evidence codes: IDA direct assay; IEA electronic annotation; IMP mutant phenotype; ISO sequence orthology

Genes annotated directly (9):
- Adrb1 (adrenergic receptor, beta 1): involved in, IMP PMID:11171998; IEA
- Adrb2 (adrenergic receptor, beta 2): involved in, IMP PMID:11171998; IEA
- Atp2a2 (ATPase, Ca++ transporting, cardiac muscle, slow twitch 2): acts upstream of or within, IDA PMID:31819041
- Camk2a (calcium/calmodulin-dependent protein kinase II alpha): acts upstream of or within, IMP PMID:23051746
- Fndc1 (fibronectin type III domain containing 1): acts upstream of or within, ISO PMID:19723622
- Ltk (leukocyte tyrosine kinase): involved in, IEA; ISO
- Tigar (Trp53 induced glycolysis regulatory phosphatase): acts upstream of or within, IMP (positively regulates cardiac muscle cell apoptotic process) PMID:22044588
- Trp53 (transformation related protein 53): acts upstream of or within, IMP (positively regulates cardiac muscle cell apoptotic process) PMID:22044588
- Zfas1 (zinc finger, NFX1-type containing 1, antisense RNA 1): acts upstream of or within, IDA PMID:31819041; IMP PMID:31819041

Genes annotated directly: involved in, ISO; IEA (5):
Smad4 Ptpn1 Bnip3 Capn2 Pou4f2

Genes annotated directly: involved in, ISO (15):
Adcy10, Agt, Camk2d, Capn1, Cxcr2, Eif5a, Fbxo32, Gata6, Hmgcr, Igfbp3, Map3k5, Mapk8, Mff, Pten, Trem1

GO term: positive regulation of cardiac muscle cell apoptotic process
Any process that increases the rate or extent of cardiac cell apoptotic process, a form of programmed cell death induced by external or internal signals that trigger the activity of proteolytic caspases whose actions dismantle a cardiac muscle cell and result in its death.
Identifier: GO:0010666
Parent terms: is a positive regulation of striated muscle cell apoptotic process; is a regulation of cardiac muscle cell apoptotic process
Regulates: positively regulates cardiac muscle cell apoptotic process
